GO term: regulation of insulin secretion
Species: Canis lupus familiaris
Database: Gene Ontology annotations
Description: Any process that modulates the frequency, rate or extent of the regulated release of insulin.
Identifier: GO:0050796
Parent terms: is a regulation of protein secretion; is a regulation of peptide hormone secretion
Regulates: regulates insulin secretion
Child terms with annotated genes: positive regulation of insulin secretion (27); negative regulation of insulin secretion (11); regulation of insulin secretion involved in cellular response to glucose stimulus (17)
Aspect: biological process
Evidence codes: IBA biological aspect of ancestor; IEA electronic annotation; ISS sequence or structural similarity

Genes annotated directly (6):
- CCL5 (C-C motif chemokine ligand 5): involved in, ISS
- GCG (glucagon): involved in, ISS
- IL6 (interleukin 6): involved in, IEA; ISS
- MTNR1B (melatonin receptor 1B): involved in, IBA; IEA
- SSTR5 (somatostatin receptor 5): involved in, IBA; IEA
- TFAP2B (transcription factor AP-2 beta): involved in, IEA; ISS

Genes annotated directly: involved in, IEA (15):
- ABCC8 (ATP binding cassette subfamily C member 8)
- ALOX5 (arachidonate 5-lipoxygenase)
- CLOCK (clock circadian regulator)
- G6PC2 (glucose-6-phosphatase catalytic subunit 2)
- GCK (glucokinase)
- GIP (gastric inhibitory polypeptide)
- HNF4A (hepatocyte nuclear factor 4 alpha)
- IFNG (interferon gamma)
- IL1B (interleukin 1 beta)
- KCNJ11 (potassium inwardly rectifying channel subfamily J member 11)
- NOS2 (nitric oxide synthase 2)
- PICK1 (protein interacting with PRKCA 1)
- RFX6 (regulatory factor X6)
- SYT7 (synaptotagmin 7)
- TNF (tumor necrosis factor)

Further genes annotated to more specific terms (39):
- KCNB1 (potassium voltage-gated channel subfamily B member 1)
- IRS2 (insulin receptor substrate 2)
- PIM3 (Pim-3 proto-oncogene, serine/threonine kinase)
- MLXIPL (MLX interacting protein like)
- CAPN10 (calpain 10)
- STXBP4 (syntaxin binding protein 4)
- ISL1 (ISL LIM homeobox 1)
- TRPM5 (transient receptor potential cation channel subfamily M member 5)
- DOC2B (double C2 domain beta)
- SRI (sorcin)
- FFAR1 (free fatty acid receptor 1)
- BLK (BLK proto-oncogene, Src family tyrosine kinase)
- TRH (thyrotropin releasing hormone)
- MCU (mitochondrial calcium uniporter)
- IRS1 (insulin receptor substrate 1)
- ADRA2A (adrenoceptor alpha 2A)
- TM7SF3 (transmembrane 7 superfamily member 3)
- CHGA (chromogranin A)
- C2CD2L (C2CD2 like)
- ADCY5 (adenylate cyclase 5)
- NNAT (neuronatin)
- SOX4 (SRY-box transcription factor 4)
- SLC9B2 (solute carrier family 9 member B2)
- TCF7L2 (transcription factor 7 like 2)
- KLF7 (KLF transcription factor 7)
- SRRM3 (serine/arginine repetitive matrix 3)
- GPER1 (G protein-coupled estrogen receptor 1)
- STX4 (syntaxin 4)
- SLC2A2 (solute carrier family 2 member 2)
- LRRC8A (leucine rich repeat containing 8 VRAC subunit A)
- FAM3D (FAM3 metabolism regulating signaling molecule D)
- GHRL (ghrelin and obestatin prepropeptide)
- ADCY8 (adenylate cyclase 8)
- NLGN2 (neuroligin 2)
- SIRT4 (sirtuin 4)
- NR1D1 (nuclear receptor subfamily 1 group D member 1)
- ZBED6 (zinc finger BED-type containing 6)
- NR1H4 (nuclear receptor subfamily 1 group H member 4)
- UCN3 (urocortin 3)
